# oxamflatin

Organism: Homo sapiens
Source: DSigDB
Evidence: PubChem bioassay activity

Targets (1):
- ATAD5 (ATPase family AAA domain containing 5): Potency 3.1495 uM
